G64394MX
Homo sapiens, Enrichr library GlyGen Glycosylated Proteins 2022

Set type: proteins carrying a glycan
Resource: https://www.glygen.org/

Genes (81):
ALCAM, MAN2A1, NAGLU, CACNA2D1, EPO, EPCAM, PTK7, LAMP2, VCAN, BTN1A1, HOXB3, LOX, UMOD, NTRK2, DSC2, PTGDS, LAMB1, DCN, HP, SLC3A2, CP, PSAP, C1RL, ORM2, TCN1,
ITFG1, PLXNB2, APOF, HGF, THPO, CD44, LUM, TXNDC15, PIP, LAMP1, HYOU1, PRELP, SERPINA1, MGAM, HPX, TPP1, LEPR, LAMA5, TREML2, CHL1, HEG1, ITGAL, SCG3, KNG1, APOD,
SELP, SERPINA3, CSF1R, CADM1, BGN, ECM1, ECE1, LAMC1, LGALS3BP, TNC, ANPEP, CD59, ATRN, PTPRK, ATP1B1, ASPN, ERO1B, PTGFRN, MRC1, FN1, MMRN1, KLK3, LTF, CD276, CLU,
TNXB, ITIH4, C1R, NAGA, ORM1, LRP1
